# protein kinase regulator activity (GO:0019887)

Organism: Caenorhabditis elegans
Source: WormEnrichr library GO Molecular Function GeneRIF
Set type: genes linked to the term through PubMed papers that mention both

Genes (55):
mbk-1, ets-4, aqp-1, cki-1, oma-1, cki-2, smg-1, unc-116, daf-2, par-4, air-2, mbk-2, kin-10, rpm-1, src-1, vrk-1, let-23, erm-1, cgef-1, strd-1, skn-1, eak-7, plk-2, ire-1, daf-18,
elt-3, gsk-3, rig-3, lgl-1, ptp-3, lin-12, aak-2, dkf-1, mrck-1, mtm-1, catp-1, chin-1, larp-1, hif-1, cdc-42, cep-1, mig-15, sel-2, fem-3, dlk-1, wve-1, csk-1, daf-16, dsh-2, tlk-1,
pig-1, chk-2, rsks-1, lip-1, brap-2
